Organism: Arabidopsis thaliana
Source: Gene Ontology annotations
Aspect: biological process
Evidence codes: IBA biological aspect of ancestor

Genes annotated directly (2):
- NUP155 (nucleoporin 155): involved in, IBA
- AT1G24310 (nuclear pore complex protein): involved in, IBA

GO term: protein localization to nuclear inner membrane
A process in which a protein is transported to, or maintained in, a location within the nuclear inner membrane.
Identifier: GO:0036228
Parent terms: is a protein localization to membrane; is a protein localization to nuclear envelope
